liver (part 5 of 5)
Danio rerio, Alliance of Genome Resources curated wild-type expression

Solid compound organ with three lobes that has many functions including bile production, blood detoxification, the production of critical plasma proteins and clotting factors, complement proteins  and the storage of many substances, such as lipids, amino acids, iron, and glycogen. Female fish produce vitellogenins in the liver.

Identifier: ZFA:0000123
Parent terms: is a anatomical entity; is a solid compound organ; part of liver and biliary system; part of digestive system
Child terms with annotated genes: hepatic portal vein (1); hepatic sinusoid (6); bile canaliculus (1); intrahepatic bile duct (9); hepatocyte (34)
Aspect: zebrafish anatomy

Genes expressed here, continued:
- tmem230a: (Adult, RT-PCR) PMID:28542953
- acsl5: (Adult, RT-PCR) PMID:24330521
- fabp2: (Larval:Day 5, RNA in situ) PMID:30428031; (Larval:Protruding-mouth, RNA in situ) PMID:22213104; 5 more
- gls2a (glutaminase 2a (liver, mitochondrial)): (Larval:Protruding-mouth, RNA in situ) PMID:25999794; (Larval:Day 5, RNA in situ) PMID:30266295
- mt-atp8: (Pharyngula:High-pec, RNA in situ); (Hatching:Long-pec, RNA in situ)
- pgam1b: (Adult, RT-PCR) PMID:27292639
- lepb: (Adult, RT-PCR) PMID:19293295
- fbp1b: (Larval:Day 4, RNA in situ) PMID:16631158; (Pharyngula:High-pec, RNA in situ); 7 more
- adgre11: (Adult, RT-PCR) PMID:25715737
- txnb: (Larval:Day 5, RT-PCR) PMID:21538441
- dvl2: (Larval:Protruding-mouth, RNA in situ) PMID:21215262
- il15: (Adult, RT-PCR) PMID:22507197
- agxta: (Hatching:Long-pec, RNA in situ); (Pharyngula:Prim-25, RNA in situ); 3 more
- dnaaf4: (Adult, RT-PCR) PMID:23650548
- gsk3ba: (Adult, RT-PCR) PMID:38803914; (Adult, RT-PCR) PMID:31782040
- mrap2a: (Adult, RT-PCR) PMID:20138960
- hes2.1: (Adult, RT-PCR) PMID:22808219
- aldh1a2: (Adult, RT-PCR) PMID:22205629; (Larval:Day 4, RNA in situ) PMID:38699158
- wu:fb19a03: (Hatching:Long-pec, RNA in situ)
- c4: (Adult, RT-PCR) PMID:18657447
- hand2: (Larval:Day 4, RNA in situ) PMID:22488653
- prodh2: (Larval:Day 5, RNA in situ)
- eif2b3: (Hatching:Long-pec, RNA in situ) PMID:33517449
- man1a2: (Hatching:Long-pec, RNA in situ) PMID:33192543; (Larval:Day 4, RNA in situ) PMID:33192543; 2 more
- il2rgb: (Adult, RT-PCR) PMID:26590317
- plxnb2a.2: (Larval:Days 7-13, RNA in situ)
- csf3b: (Adult, RT-PCR) PMID:24128862
- ugt2b1: (Adult, RT-PCR) PMID:24728488
- igfbp1a: (Larval:Days 7-13, RNA in situ) PMID:21368212; (Adult, RT-PCR) PMID:25519729; 4 more
- egln1a: (Adult, RT-PCR) PMID:38492922
- adra2db: (Adult, RT-PCR) PMID:16000146
- aldoaa: (Adult, RT-PCR) PMID:27292639
- ppp3r1b: (Larval:Protruding-mouth, RNA in situ) PMID:20652955
- st7: (Adult, RT-PCR) PMID:17937501
- rgs2: (Larval:Day 5, RNA in situ)
- jag2b: (Larval:Protruding-mouth, RNA in situ) PMID:15509774; (Larval:Day 4, RNA in situ) PMID:29266316
- farsa: (Larval:Protruding-mouth, RNA in situ) PMID:34872004; (Larval:Day 4, RNA in situ) PMID:34872004; 1 more
- cnbpa: (Hatching:Pec-fin, RNA in situ) PMID:17471504; (Pharyngula:High-pec, RNA in situ); 1 more
- pnp4b (purine nucleoside phosphorylase 4b): (Larval:Day 5, RNA in situ); (Adult, RT-PCR) PMID:16631158
- tesmin: (Adult, RT-PCR) PMID:35293264
- creb3l3l: (Adult, RT-PCR) PMID:21854210
- pyya: (Adult, RT-PCR) PMID:23508731
- suclg1: (Larval:Day 5, RNA in situ); (Pharyngula:High-pec, RNA in situ); 1 more
- pde9ac: (Adult, RT-PCR) PMID:32826058
- aldh2.2: (Hatching:Long-pec, RNA in situ); (Larval:Day 4, RNA in situ) PMID:36477359; 3 more
- tm6sf2b: (Adult, RT-PCR) PMID:28027591; (Larval:Day 5, RT-PCR) PMID:28027591
- ambra1a: (Adult, RT-PCR) PMID:37106439
- st3gal2: (Adult, RT-PCR) PMID:25534026; (Adult, RT-PCR) PMID:30405127; 1 more
- cyp26c1: (Adult, RT-PCR) PMID:25687389; (Adult, RT-PCR) PMID:16455818
- ppan: (Pharyngula:Prim-25, RNA in situ); (Pharyngula:High-pec, RNA in situ); 2 more
- irf1a (interferon regulatory factor 1a): (Adult, RT-PCR) PMID:28373105
- impdh1b: (Adult, RT-PCR) PMID:25714999
- capn3b: (Larval:Day 4, RNA in situ) PMID:23357851; (Hatching:Long-pec, RNA in situ) PMID:23357851
- il6st: (Adult, RT-PCR) PMID:22107841
- notch1b: (Larval:Protruding-mouth, RNA in situ) PMID:15509774
- scdb: (Larval:Days 7-13, RT-PCR) PMID:33513687
- hyou1: (Pharyngula:High-pec, RNA in situ); (Hatching:Long-pec, RNA in situ)
- epoa: (Adult, RT-PCR) PMID:31451030; (Adult, RT-PCR) PMID:17579187; 1 more
- agrn: (Adult, RT-PCR) PMID:17937501
- prf1.5 (perforin 1.5): (Adult, RT-PCR) PMID:31562209; (Adult, RT-PCR) PMID:26087843
- mrap2b (melanocortin 2 receptor accessory protein 2b): (Adult, RT-PCR) PMID:20138960
- ftr67: (Adult, RT-PCR) PMID:28461211; (Adult, RT-PCR) PMID:32334126
- rp2: (Hatching:Long-pec, RNA in situ); (Adult, RT-PCR) PMID:21282572; 3 more
- ifi30a: (Adult, RT-PCR) PMID:22982335
- irf4b: (Adult, RT-PCR) PMID:25735871; (Adult, RT-PCR) PMID:27856326
- tp53bp2b: (Adult, RT-PCR) PMID:24362258
- atf4a: (Adult, RT-PCR) PMID:32710562; (Larval:Day 5, RT-PCR) PMID:26912795
- ap1g1: (Hatching:Long-pec, RNA in situ) PMID:28372831
- mbl2: (Adult, RT-PCR) PMID:18657447
- znf687a: (Adult, RT-PCR) PMID:26849110
- il1b: (Adult, RT-PCR) PMID:41439955; (Adult, RT-PCR) PMID:31562209; 7 more
- c1ql4l: (Adult, RT-PCR) PMID:18514183
- adgre10: (Adult, RT-PCR) PMID:25715737
- gyg1a: (Hatching:Long-pec, RNA in situ); (Pharyngula:High-pec, RNA in situ)
- aldob: (Pharyngula:High-pec, RNA in situ); (Larval:Day 5, RNA in situ) PMID:16631158; 6 more
- dars1: (Hatching:Long-pec, RNA in situ) PMID:34872004; (Larval:Protruding-mouth, RNA in situ) PMID:34872004
- galr2a: (Adult, RT-PCR) PMID:35293264
- st3gal5: (Adult, RT-PCR) PMID:25534026; (Adult, RT-PCR); 1 more
- cldn3d: (Pharyngula:High-pec, RNA in situ); (Pharyngula:Prim-25, RNA in situ); 2 more
- c6.1: (Adult, RT-PCR) PMID:18657447
- eif2ak2: (Adult, RT-PCR) PMID:18312693
- orai1b: (Adult, RT-PCR) PMID:30889933; (Larval:Protruding-mouth, RNA in situ) PMID:22302996; 1 more
- kif5ba: (Adult, RT-PCR) PMID:23684767
- lgals9l1: (Adult, RT-PCR) PMID:14693912
- melk: (Adult, RT-PCR) PMID:16024803
- hjv: (Adult, RT-PCR) PMID:21283739; (Adult, RT-PCR) PMID:21113736
- amer2: (Adult, RT-PCR) PMID:31290212
- aqp1a.1: (Adult, RT-PCR) PMID:20149227
- rbmx (RNA binding motif protein X-linked): (Larval:Days 7-13, RNA in situ) PMID:15895365; (Hatching:Long-pec, RNA in situ) PMID:15895365; 1 more
- ctsla: (Adult, RT-PCR) PMID:17027199
- uox: (Hatching:Long-pec, RNA in situ); (Hatching:Long-pec, RNA in situ) PMID:36553446; 7 more
- adgrg11 (adhesion G protein-coupled receptor G11): (Adult, RT-PCR) PMID:25715737
- eif3i: (Larval:Day 5, RNA in situ) PMID:25147179; (Larval:Protruding-mouth, RNA in situ) PMID:25147179; 1 more
- mboat4: (Adult, RT-PCR) PMID:31673996; (Adult, RT-PCR) PMID:26226634
- ugt1b2 (UDP glucuronosyltransferase 1 family, polypeptide B2): (Adult, RT-PCR) PMID:24728488
- elf3: (Larval:Day 4, RNA in situ) PMID:36383615
- zgc:113516: (Larval:Day 5, RNA in situ); (Pharyngula:High-pec, RNA in situ); 1 more
- adgre19: (Adult, RT-PCR) PMID:25715737
- pdlim3b: (Larval:Day 4, RNA in situ) PMID:17045553
- s100b: (Adult, RT-PCR) PMID:18275604
- igf1ra (insulin like growth factor 1a receptor): (Adult, RT-PCR) PMID:11956169
- ehd1b: (Adult, RT-PCR) PMID:35149593
- ly97.3: (Larval:Protruding-mouth, RNA in situ) PMID:30149151; (Larval:Protruding-mouth, RNA in situ) PMID:27071517; 4 more
- usb1: (Pharyngula:Prim-25, RNA in situ) PMID:26522474; (Adult, RT-PCR) PMID:26522474
- trpa1b: (Adult, RT-PCR) PMID:39587668
- hmgcs1 (3-hydroxy-3-methylglutaryl-CoA synthase 1 (soluble)): (Larval:Day 6, RT-PCR) PMID:27562099; (Larval:Day 5, RNA in situ); 8 more
- gpia: (Larval:Protruding-mouth, RNA in situ) PMID:19166981; (Larval:Day 5, RNA in situ); 4 more
- ifnphi1: (Adult, RT-PCR) PMID:16777275; (Larval:Day 4, RNA in situ) PMID:24039582; 1 more
- sb:cb1058: (Pharyngula:High-pec, RNA in situ); (Hatching:Long-pec, RNA in situ)
- eif5a (eukaryotic translation initiation factor 5A): (Larval:Protruding-mouth, RNA in situ) PMID:26299433
- ifit8: (Adult, RT-PCR) PMID:24950240
- ndufb11 (NADH:ubiquinone oxidoreductase subunit B11): (Pharyngula:High-pec, RNA in situ); (Hatching:Long-pec, RNA in situ)
- acp1: (Hatching:Long-pec, RNA in situ) PMID:27920155
- ctps1a: (Hatching:Long-pec, RNA in situ); (Pharyngula:High-pec, RNA in situ)
- gaa: (Adult, RT-PCR) PMID:28045567
- mibp2: (Pharyngula:Prim-25, RNA in situ); (Pharyngula:Prim-15, RNA in situ)
- eif4ebp3l: (Pharyngula:High-pec, RNA in situ); (Pharyngula:Prim-25, RNA in situ); 2 more
- f5: (Hatching:Long-pec, RNA in situ); (Larval:Day 5, RNA in situ); 2 more
- chchd10: (Hatching:Long-pec, RNA in situ); (Pharyngula:High-pec, RNA in situ); 1 more
- rgmd: (Adult, RT-PCR) PMID:21283739
- tiprl: (Pharyngula:Prim-25, RNA in situ) PMID:22841785
- map4l: (Adult, RT-PCR) PMID:17937501
- dnmt3ab: (Adult, RT-PCR) PMID:22450363
- fxyd12: (Adult, RT-PCR) PMID:21423371
- cyp2r1: (Juvenile:Days 45-89, RT-PCR) PMID:28514663; (Juvenile:Days 30-44, RT-PCR) PMID:28514663; 1 more
- slc37a4a: (Pharyngula:High-pec, RNA in situ); (Hatching:Long-pec, RNA in situ); 1 more
- snx29: (Larval:Protruding-mouth, RNA in situ) PMID:22213104
- rpgrb: (Adult, RT-PCR) PMID:26431479
- a2m2e: (Larval:Day 4, RNA in situ) PMID:19011686; (Larval:Days 7-13, RNA in situ) PMID:19011686; 1 more
- chia.6: (Adult, RT-PCR) PMID:35315333
- itln1: (Adult, RT-PCR) PMID:19100836
- utp25: (Adult, RT-PCR) PMID:23593122; (Larval:Day 5, RNA in situ) PMID:16322560; 4 more
- cyp1c1: (Adult, RT-PCR) PMID:17445853
- cgasa: (Adult, RT-PCR) PMID:32285982
- aplnra: (Adult, RT-PCR) PMID:30631305
- nme2b.1: (Adult, RT-PCR) PMID:19852809
- tat: (Adult, RT-PCR) PMID:29071448
- gig2l: (Adult, RT-PCR) PMID:23593256
- dnmt3aa: (Larval:Protruding-mouth, RNA in situ) PMID:24509247; (Adult, RT-PCR) PMID:22450363
- itgb1a: (Adult, RT-PCR) PMID:16787535
- mir194a (microRNA 194a): (Larval:Day 5, RNA in situ) PMID:15919954
- ipo5: (Hatching:Long-pec, RNA in situ); (Pharyngula:High-pec, RNA in situ)
- polr3gla: (Pharyngula:High-pec, RNA in situ); (Pharyngula:Prim-25, RNA in situ); 2 more
- pex1: (Adult, mass spec) PMID:41268363
- mpc1: (Larval:Protruding-mouth, RNA in situ) PMID:28397687
- serpind1: (Larval:Protruding-mouth, RNA in situ) PMID:16631158; (Larval:Day 4, RNA in situ) PMID:16631158; 2 more
- fad: (Larval:Day 5, RNA in situ) PMID:20138842
- ch25hl2: (Adult, RT-PCR) PMID:28789986
- fgf10b: (Larval:Protruding-mouth, RNA in situ) PMID:25326376; (Hatching:Long-pec, RNA in situ) PMID:25326376
- fgf21: (Adult, RT-PCR) PMID:32332781
- rpl28: (Hatching:Long-pec, RNA in situ) PMID:23697888
- gclc: (Hatching:Long-pec, RNA in situ); (Adult, RT-PCR) PMID:20419347; 1 more
- siae: (Adult, RT-PCR) PMID:28922741; (Hatching:Long-pec, RNA in situ) PMID:28922741
- tomm70 (translocase of outer mitochondrial membrane 70): (Adult, RT-PCR) PMID:25022898
- adgre5b.1 (adhesion G protein-coupled receptor E5b, duplicate 1): (Adult, RT-PCR) PMID:25715737
- dnaaf9: (Larval:Day 4, RNA in situ) PMID:42029186
- adarb1a: (Larval:Protruding-mouth, RNA in situ) PMID:24818983
- amer1: (Adult, RT-PCR) PMID:31290212
- as3mt: (Larval:Day 5, RT-PCR) PMID:29361514
- elovl4a: (Adult, RT-PCR) PMID:20601113; (Adult, RT-PCR) PMID:32883522
- rbp5: (Adult, RT-PCR) PMID:15509725; (Adult, RT-PCR) PMID:23632098; 1 more
- cox7c: (Adult, RT-PCR) PMID:20233836
- acvrl1: (Adult, RT-PCR) PMID:31828546
- cfh: (Adult, RT-PCR) PMID:20668901
- egln1b: (Adult, RT-PCR) PMID:38492922
- gdf15: (Adult, RT-PCR) PMID:32289326
- mep1ba: (Adult, RT-PCR) PMID:17516848
- sigirr: (Adult, western) PMID:27206770; (Adult, RT-PCR) PMID:27206770
- rgrb: (Adult, expression assay) PMID:26450929; (Larval:Day 5, RNA in situ)
- lamb4 (laminin subunit beta 4): (Adult, RT-PCR) PMID:31016744; (Larval:Day 5, RT-PCR) PMID:31016744
- si:ch73-89b15.3: (Adult, RT-PCR) PMID:33662568
- tlr7: (Adult, RT-PCR) PMID:14687933
- sat2a.2: (Adult, RT-PCR) PMID:16631158
- thpo: (Adult, RT-PCR) PMID:24869937
- pnpla2: (Adult, western) PMID:34111526; (Adult, expression assay) PMID:34111526; 3 more
- hkdc1: (Hatching:Long-pec, RNA in situ); (Pharyngula:Prim-25, RNA in situ); 5 more
- aldh2.1: (Adult, western) PMID:15703303; (Larval:Day 4, RNA in situ) PMID:36477359; 2 more
- caspa: (Adult, RT-PCR) PMID:30150286
- fis1: (Adult, RT-PCR) PMID:30208422
- saa: (Larval:Day 4, RT-PCR) PMID:23697887; (Larval:Day 5, RT-PCR) PMID:23697887; 2 more
- c8a: (Larval:Day 4, RNA in situ) PMID:16631158; (Larval:Protruding-mouth, RNA in situ) PMID:16631158; 2 more
- fads2: (Juvenile:Days 45-89, RT-PCR) PMID:25064675; (Larval:Day 5, RNA in situ); 3 more
- gstt1a: (Adult, mass spec) PMID:29361160; (Larval:Day 4, RNA in situ) PMID:24586676; 2 more
- col6a4b: (Adult, RT-PCR) PMID:31882701
- adgre12: (Adult, RT-PCR) PMID:25715737
- adamts8a: (Adult, RT-PCR) PMID:25879701
- tram1: (Hatching:Long-pec, RNA in situ); (Pharyngula:High-pec, RNA in situ)
- pth2: (Hatching:Long-pec, RNA in situ); (Larval:Protruding-mouth, RNA in situ)
- glud1b: (Larval:Protruding-mouth, RNA in situ); (Larval:Protruding-mouth, RNA in situ) PMID:25999794; 3 more
- tm7sf2 (transmembrane 7 superfamily member 2): (Larval:Day 5, RNA in situ)
- stxbp2: (Adult, RT-PCR) PMID:17937501
- tgfb1a: (Larval:Day 6, RT-PCR) PMID:23469178; (Larval:Day 6, RT-PCR) PMID:27562099; 7 more
- wdr75 (WD repeat domain 75): (Pharyngula:High-pec, RNA in situ); (Hatching:Long-pec, RNA in situ)
- etfa: (Larval:Day 5, RT-PCR) PMID:23469178; (Larval:Days 7-13, RT-PCR) PMID:23469178; 5 more
- arl13a: (Larval:Day 4, RNA in situ) PMID:30009987
- ftsj3: (Hatching:Long-pec, RNA in situ); (Pharyngula:High-pec, RNA in situ)
- pgm1: (Larval:Day 5, RNA in situ); (Hatching:Long-pec, RNA in situ); 1 more
- tmtopsb (teleost multiple tissue opsin b): (Adult, expression assay) PMID:26450929
- bnip3: (Adult, RT-PCR) PMID:27171500
- ap1m2: (Hatching:Long-pec, RNA in situ) PMID:20652956; (Hatching:Long-pec, RNA in situ) PMID:24123392; 1 more
- nms: (Adult, RT-PCR) PMID:26415865
- gstm.1: (Adult, RT-PCR) PMID:20419347; (Adult, RT-PCR) PMID:25461745
- plaat1l.2: (Juvenile:Days 45-89, RT-PCR) PMID:38977258
- gstm.3: (Adult, mass spec) PMID:29361160
- oxtra: (Adult, RT-PCR) PMID:21104292
- tacr3l: (Adult, RT-PCR) PMID:22580006; (Adult, RT-PCR) PMID:22689988
- afp4: (Adult, RT-PCR) PMID:25013380; (Larval:Day 4, RNA in situ) PMID:25013380; 1 more
- dnase2b: (Adult, RT-PCR) PMID:25127661
- clcn2b: (Adult, RT-PCR) PMID:25236920
- hgd: (Hatching:Long-pec, RNA in situ); (Larval:Day 5, RNA in situ); 1 more
- gon4la (gon-4 like a): (Adult, RNA in situ) PMID:41935090
- zc3h6: (Larval:Day 4, RT-PCR) PMID:29871925
- lrata: (Adult, RT-PCR) PMID:22205629
- pias4a: (Adult, RT-PCR) PMID:22345667
- mvk: (Larval:Day 5, RT-PCR) PMID:23798569
- mhc1zfa: (Adult, RT-PCR) PMID:24287892
- cyc1: (Hatching:Long-pec, RNA in situ); (Pharyngula:High-pec, RNA in situ)
- dhx15 (DEAH-box helicase 15): (Larval:Day 5, RNA in situ) PMID:31691804
- clic5b (CLIC family member 5b): (Hatching:Long-pec, RNA in situ) PMID:37848494; (Larval:Day 5, RNA in situ) PMID:37848494; 2 more
- atf5b: (Adult, RT-PCR) PMID:35226401; (Larval:Day 4, RNA in situ) PMID:35226401; 4 more
- igf2a: (Adult, RT-PCR) PMID:16872691; (Adult, RT-PCR) PMID:11956169; 5 more
- gja8b: (Adult, RT-PCR) PMID:18649188
- gig2h: (Adult, RT-PCR) PMID:23593256
- hes6: (Adult, RT-PCR) PMID:22808219
- f10: (Pharyngula:High-pec, RNA in situ); (Larval:Day 5, RNA in situ) PMID:28576875; 1 more
- hmox1a: (Adult, RT-PCR) PMID:27671773; (Larval:Days 7-13, RNA in situ) PMID:29472449
- gstm.2: (Adult, RT-PCR) PMID:25461745; (Adult, mass spec) PMID:29361160
- mcu (mitochondrial calcium uniporter): (Larval:Protruding-mouth, RNA in situ) PMID:31548178; (Adult, RT-PCR) PMID:33986646
- pex7: (Adult, mass spec) PMID:41268363
- sardh: (Larval:Day 5, RNA in situ); (Hatching:Long-pec, RNA in situ); 1 more
- barx1: (Larval:Protruding-mouth, RNA in situ) PMID:17823612
- her2: (Larval:Day 4, RNA in situ) PMID:29266316
- acvr2ba: (Adult, RT-PCR) PMID:10459865
- panx1a: (Adult, RT-PCR) PMID:18649188; (Adult, RT-PCR) PMID:22922822
- dio1: (Adult, RT-PCR) PMID:27580812; (Hatching:Long-pec, RNA in situ) PMID:23161551
- top2a: (Larval:Protruding-mouth, RNA in situ) PMID:19380487
- ankef1a: (Adult, RT-PCR) PMID:31520739
- erlin1: (Larval:Day 5, RT-PCR) PMID:23469178; (Larval:Days 7-13, RT-PCR) PMID:23469178; 1 more
- col4a4: (Pharyngula:Prim-25, RT-PCR) PMID:37002899
- grna: (Hatching:Long-pec, RNA in situ) PMID:28531199; (Larval:Day 4, RNA in situ) PMID:28531199; 1 more
- slc31a1: (Adult, RT-PCR) PMID:18987288
- adgra1a: (Adult, RT-PCR) PMID:25715737
- cahz: (Adult, RT-PCR) PMID:18322140
- serpina1: (Larval:Day 4, RNA in situ) PMID:40940409
- slc12a10.1: (Adult, RT-PCR) PMID:19279294
- igfbp7: (Adult, RT-PCR) PMID:19542015
- cnnm2b: (Adult, RT-PCR) PMID:23636770
- parlb: (Adult, RT-PCR) PMID:22506991
- kl: (Larval:Day 5, RNA in situ) PMID:22885518; (Hatching:Long-pec, RNA in situ) PMID:22885518; 1 more
- mrc1b: (Adult, RT-PCR) PMID:25988382
- prdx3: (Pharyngula:High-pec, RNA in situ); (Hatching:Long-pec, RNA in situ)
- tmem39b: (Adult, RT-PCR) PMID:36232766
- ugt1b4: (Adult, RT-PCR) PMID:24728488
- cnnm2a: (Adult, RT-PCR) PMID:23636770
- lgals3b (galectin 3b): (Adult, RT-PCR) PMID:14693912
- plin1: (Adult, RT-PCR) PMID:34111526
- mkrn2: (Adult, RT-PCR) PMID:21172006
- fcer1gl: (Adult, RT-PCR) PMID:17719728
- ulk1a (unc-51 like autophagy activating kinase 1a): (Adult, RT-PCR) PMID:34111526; (Adult, RT-PCR) PMID:27171500
- ephx2: (Hatching:Long-pec, RNA in situ); (Pharyngula:High-pec, RNA in situ)
- cp: (Hatching:Long-pec, RNA in situ) PMID:19284996; (Hatching:Long-pec, RNA in situ) PMID:24005864; 62 more
- adgre7: (Adult, RT-PCR) PMID:25715737
- lsm14b: (Adult, RT-PCR) PMID:20979248
- angptl2b: (Adult, RT-PCR) PMID:15939380; (Pharyngula:High-pec, RNA in situ) PMID:15939380
- lhb: (Adult, RT-PCR) PMID:15728795
- srebf1: (Larval:Day 5, RT-PCR) PMID:23798569; (Juvenile:Days 45-89, RT-PCR) PMID:25064675; 12 more
- copb2: (Hatching:Long-pec, RNA in situ); (Pharyngula:High-pec, RNA in situ)
- fabp1a: (Larval:Day 4, RNA in situ) PMID:24530296; (Hatching:Long-pec, RNA in situ) PMID:22028029; 10 more
- pmepa1: (Larval:Day 5, RNA in situ)
- casp9: (Adult, RT-PCR) PMID:34111526
- serpina7: (Adult, RT-PCR) PMID:16631158
- ada: (Adult, RT-PCR) PMID:17950365
- anpepb.1: (Adult, RT-PCR) PMID:30615194
- xpnpep1 (X-prolyl aminopeptidase (aminopeptidase P) 1, soluble): (Larval:Protruding-mouth, RNA in situ) PMID:27526058
- ace: (Adult, RT-PCR) PMID:38891786; (Adult, RT-PCR) PMID:34880395
- hepacama: (Adult, RT-PCR) PMID:24824219
- acat1: (Adult, RT-PCR) PMID:32332781; (Hatching:Long-pec, RNA in situ); 2 more
- jak3: (Adult, RT-PCR) PMID:36291730
- prf1.6: (Adult, RT-PCR) PMID:26087843
- aqp9a: (Adult, RT-PCR) PMID:19939263
- ch25h: (Adult, RT-PCR) PMID:28789986
- tlr21: (Adult, RT-PCR) PMID:24282308
- oxt: (Adult, RT-PCR) PMID:21104292
- eef1a1l1: (Adult, RT-PCR) PMID:26853486; (Adult, RT-PCR) PMID:17492136; 3 more
- gcga: (Larval:Day 4, RT-PCR) PMID:25852199; (Larval:Days 7-13, RT-PCR) PMID:25852199; 1 more
- iyd: (Larval:Protruding-mouth, RNA in situ) PMID:21737742
- gdf7: (Adult, RT-PCR) PMID:10022976
- slc19a1: (Juvenile:Days 30-44, RT-PCR) PMID:38324257; (Adult, RT-PCR) PMID:38324257
- fpgs: (Pharyngula:Prim-15, RNA in situ); (Adult, RT-PCR) PMID:38324257; 4 more
- pes1: (Hatching:Long-pec, RNA in situ); (Pharyngula:Prim-15, RNA in situ) PMID:18687323; 2 more
- hspa9: (Pharyngula:High-pec, RNA in situ); (Hatching:Long-pec, RNA in situ)
- nap1l4a: (Pharyngula:High-pec, RNA in situ); (Hatching:Long-pec, RNA in situ)
- tdo2b: (Larval:Day 5, RNA in situ)
- opn1lw2: (Adult, expression assay) PMID:26450929
- b2m: (Adult, RT-PCR) PMID:17492136
- fah (fumarylacetoacetate hydrolase (fumarylacetoacetase)): (Pharyngula:High-pec, RNA in situ); (Larval:Day 5, RNA in situ); 3 more
- vtg3 (vitellogenin 3, phosvitinless): (Adult, mass spec) PMID:29882000; (Adult, northern) PMID:15979250; 3 more
- adgrg4b: (Adult, RT-PCR) PMID:25715737
- fabp10b: (Adult, RT-PCR) PMID:19843178; (Adult, RT-PCR) PMID:24299108
- ctsd: (Adult, northern) PMID:12354659
- cfap418: (Adult, RT-PCR) PMID:27008867
- slc6a4a: (Adult, RT-PCR) PMID:38416162
- cad: (Larval:Protruding-mouth, RNA in situ) PMID:15937129; (Pharyngula:High-pec, RNA in situ); 2 more
- cd86: (Adult, RT-PCR) PMID:24532580
- ugt5b2: (Adult, RT-PCR) PMID:24728488
- kif5bb: (Adult, RT-PCR) PMID:23684767
- mov10b.2: (Adult, RT-PCR) PMID:35886872
- vps33b: (Larval:Protruding-mouth, RNA in situ) PMID:16284120; (Larval:Day 4, RNA in situ) PMID:16284120; 1 more
- cyp2aa2: (Adult, RT-PCR) PMID:23726801
- pabpc1a: (Larval:Day 5, RNA in situ)
- adh5: (Adult, RT-PCR) PMID:22205629; (Larval:Day 4, RNA in situ) PMID:36477359; 1 more
- gstz1: (Adult, RT-PCR) PMID:25461745; (Adult, mass spec) PMID:29361160; 1 more
- ldlra: (Juvenile:Days 45-89, RT-PCR) PMID:31950220; (Adult, RT-PCR) PMID:29187523; 3 more
- ssr4: (Larval:Day 5, RNA in situ)
- ifit7: (Adult, RT-PCR) PMID:24950240
- wdr81: (Adult, RT-PCR) PMID:27390838
- npc1 (Niemann-Pick disease, type C1): (Juvenile:Days 45-89, western) PMID:30135069; (Adult, RT-PCR) PMID:29897878; 1 more
- ucn3l: (Adult, RT-PCR) PMID:20533356
- cmasa: (Larval:Protruding-mouth, RNA in situ) PMID:22351762; (Hatching:Long-pec, RNA in situ) PMID:22351762; 1 more
- icn2: (Adult, RT-PCR) PMID:18275604
- acsl3a: (Adult, RT-PCR) PMID:24330521
- adgre5a: (Adult, RT-PCR) PMID:25715737
- f2rl1.2: (Larval:Protruding-mouth, RNA in situ) PMID:21181945
- rtn4a: (Larval:Protruding-mouth, RNA in situ) PMID:19041397
- selenoh: (Pharyngula:Prim-25, RNA in situ); (Pharyngula:Prim-15, RNA in situ)
- adh8a: (Larval:Day 4, RNA in situ) PMID:36477359; (Adult, RT-PCR) PMID:22205629; 2 more
- hmgcra: (Larval:Day 6, RT-PCR) PMID:27562099; (Larval:Day 5, RNA in situ) PMID:14960282; 7 more
- prox2: (Adult, RT-PCR) PMID:19035352
- ifit10: (Adult, RT-PCR) PMID:24950240
- il10ra: (Adult, RT-PCR) PMID:21906622
- cxcl11.8: (Adult, RT-PCR) PMID:18778789
- pdlim4: (Larval:Day 4, RNA in situ) PMID:17045553
- trac: (Adult, RT-PCR) PMID:20732993
- fabp7b: (Adult, RT-PCR) PMID:24299108
- apoa4b.1: (Larval:Day 5, RNA in situ); (Adult, RT-PCR) PMID:22205629
- adgrf10: (Adult, RT-PCR) PMID:25715737
- ncoa1: (Larval:Day 5, RNA in situ)
- msmbl: (Adult, RT-PCR) PMID:16631158; (Larval:Day 4, RNA in situ) PMID:16631158; 2 more
- lats2: (Adult, RT-PCR) PMID:19842174
- tmem216: (Larval:Protruding-mouth, RNA in situ) PMID:32687549
- entpd2b: (Adult, RT-PCR) PMID:19922813
- foxp3a: (Adult, RT-PCR) PMID:19961539
- lyz (lysozyme): (Adult, RT-PCR) PMID:22507197; (Adult, RT-PCR) PMID:36551460
- creld2: (Pharyngula:Prim-15, RNA in situ); (Pharyngula:Prim-25, RNA in situ); 3 more
- hat1: (Pharyngula:High-pec, RNA in situ); (Hatching:Long-pec, RNA in situ)
- qdpra: (Larval:Protruding-mouth, RNA in situ) PMID:30995231; (Larval:Day 5, RNA in situ) PMID:30995231
- gig2e: (Adult, RT-PCR) PMID:23593256
- bco1: (Adult, RT-PCR) PMID:22205629
- notch3: (Larval:Protruding-mouth, RNA in situ) PMID:15509774
- pcsk5b: (Adult, RT-PCR) PMID:24178295; (Larval:Protruding-mouth, RNA in situ) PMID:20882679
- atp2b3a: (Adult, RT-PCR) PMID:17915033
- dre-mir-731: (Larval:Protruding-mouth, RNA in situ) PMID:26265472; (Larval:Day 4, RNA in situ) PMID:26265472; 1 more
- anxa11b: (Pharyngula:High-pec, RNA in situ); (Hatching:Long-pec, RNA in situ)
- angptl4: (Larval:Days 14-20, RNA in situ) PMID:22479192
- esf1 (ESF1 nucleolar pre-rRNA processing protein): (Pharyngula:Prim-15, RNA in situ) PMID:30073783; (Larval:Protruding-mouth, RNA in situ) PMID:30073783; 3 more
- arl4aa: (Adult, RT-PCR) PMID:32220330
- adamts7: (Adult, RT-PCR) PMID:25879701
- cox8a: (Adult, RT-PCR) PMID:20233836
- hsd20b2: (Hatching:Long-pec, RNA in situ) PMID:22061621; (Hatching:Long-pec, RNA in situ); 5 more
- lmna: (Adult, RT-PCR) PMID:21479207
- adipor1a: (Adult, RT-PCR) PMID:18489000; (Larval:Protruding-mouth, RNA in situ) PMID:18489000
- colec11: (Hatching:Long-pec, RNA in situ) PMID:21258343
- tm9sf5: (Adult, RT-PCR) PMID:20820770
- romo1: (Hatching:Long-pec, RNA in situ); (Pharyngula:High-pec, RNA in situ)
- acmsd: (Larval:Protruding-mouth, RNA in situ) PMID:40346140; (Adult, RT-PCR) PMID:40346140
- bcat1: (Adult, RT-PCR) PMID:32710562; (Larval:Day 5, RNA in situ) PMID:22046393
- optn: (Adult, RT-PCR) PMID:36037528
- cyp2p9: (Hatching:Long-pec, RNA in situ) PMID:24685482; (Hatching:Long-pec, RNA in situ); 6 more
- plaua: (Adult, RT-PCR) PMID:22733817
- lta: (Adult, RT-PCR) PMID:24269726; (Juvenile:Days 45-89, RT-PCR) PMID:32643209
- cry2: (Larval:Day 5, RNA in situ) PMID:21232144; (Larval:Day 4, RNA in situ) PMID:21232144; 1 more
- srebf2: (Larval:Day 4, RNA in situ) PMID:26884397; (Larval:Day 6, RT-PCR) PMID:27562099; 10 more
- epas1b: (Adult, RT-PCR) PMID:24613281; (Adult, RT-PCR) PMID:16997637; 2 more
- adamts18: (Adult, RT-PCR) PMID:25879701
- mthfr: (Adult, RT-PCR) PMID:38324257; (Juvenile:Days 30-44, RT-PCR) PMID:38324257
- cnn2: (Larval:Day 5, RNA in situ)
- phf6: (Adult, RT-PCR) PMID:33251223
- srd5a2a: (Larval:Day 5, RNA in situ)
- tbp: (Adult, RT-PCR) PMID:17492136
- ahi1: (Adult, RT-PCR) PMID:16817020
- gpr132b: (Adult, RT-PCR) PMID:26614909
- rac1a: (Larval:Day 4, RT-PCR) PMID:26379158
- cluha: (Hatching:Long-pec, RNA in situ); (Pharyngula:High-pec, RNA in situ)
- ugp2a: (Juvenile:Days 45-89, RT-PCR) PMID:35474468
- igfbp6b: (Adult, RT-PCR) PMID:19279291
- unc45a: (Pharyngula:High-pec, RNA in situ) PMID:18462713
- xirp2a: (Hatching:Long-pec, RNA in situ); (Pharyngula:High-pec, RNA in situ)
- tm9sf3: (Adult, RT-PCR) PMID:20820770
- rbp2b: (Larval:Day 5, RNA in situ) PMID:15509725; (Larval:Day 5, RNA in situ) PMID:30457989; 3 more
- serping1: (Adult, RT-PCR) PMID:16631158
- ssrp1a: (Hatching:Long-pec, RNA in situ) PMID:23515471; (Pharyngula:Prim-25, RNA in situ) PMID:23515471; 1 more
- itln2: (Adult, RT-PCR) PMID:27329687
- pias4b: (Adult, RT-PCR) PMID:22345667
- gb:fp140941: (Adult, RNA in situ) PMID:27951453
- dicer1: (Adult, RT-PCR) PMID:26124959
- ly86: (Adult, RT-PCR) PMID:25681741; (Adult, RT-PCR) PMID:27402697
- hprt1: (Adult, RT-PCR) PMID:18415940; (Adult, RT-PCR) PMID:17492136
- ccl33.3: (Adult, RNA in situ) PMID:29760055
- st3gal1: (Adult, RT-PCR) PMID:25534026; (Adult, RT-PCR) PMID:30405127
- foxo1a: (Adult, RT-PCR) PMID:25759395
- prnprs3: (Larval:Days 14-20, RNA in situ) PMID:15654888; (Larval:Days 7-13, RNA in situ) PMID:15654888
- aep1: (Adult, RT-PCR) PMID:29317232
- hmgcl: (Adult, RT-PCR) PMID:32332781
- ugt5a3: (Adult, RT-PCR) PMID:24728488
- st6galnac6: (Adult, RT-PCR) PMID:30405127
- ahsa1b (activator of HSP90 ATPase activity 1b): (Adult, RT-PCR) PMID:35830921
- nup133: (Adult, RT-PCR) PMID:30427554; (Larval:Day 4, RNA in situ) PMID:30894603; 2 more
- atg4b: (Adult, RT-PCR) PMID:28924380
- id3: (Larval:Protruding-mouth, RNA in situ) PMID:26022495
- kyat3.2: (Pharyngula:Prim-25, RNA in situ); (Pharyngula:Prim-15, RNA in situ)
- acox1: (Adult, RT-PCR) PMID:21481936; (Adult, RT-PCR) PMID:34327622; 7 more
- bckdhbl: (Larval:Protruding-mouth, RNA in situ) PMID:16631158; (Larval:Day 5, RNA in situ) PMID:16631158; 1 more
- gmps (guanosine monophosphate synthase): (Pharyngula:High-pec, RNA in situ); (Hatching:Long-pec, RNA in situ)
- sqstm1: (Larval:Days 7-13, immunohistochemistry) PMID:28779098; (Adult, western) PMID:34111526; 3 more
- cers4b: (Larval:Day 5, RNA in situ) PMID:23203913
- sirt4: (Adult, RT-PCR) PMID:30208422
- fabp4a: (Adult, RT-PCR) PMID:17480210; (Adult, RT-PCR) PMID:22520026; 1 more
- ywhaqa: (Hatching:Long-pec, RNA in situ) PMID:17127101
- asgrl1: (Adult, RT-PCR) PMID:30120977; (Larval:Day 4, RNA in situ) PMID:30120977; 2 more
- dgat1b: (Larval:Day 6, RNA in situ) PMID:39510175; (Larval:Days 7-13, RT-PCR) PMID:33513687
- rpl23a: (Hatching:Long-pec, RNA in situ) PMID:23697888; (Larval:Protruding-mouth, RNA in situ) PMID:23697888
- serp1: (Larval:Day 5, RNA in situ)
- slc1a3a: (Adult, RT-PCR) PMID:16631158
- atp2b1a: (Adult, RT-PCR) PMID:17915033
- rack1: (Adult, RT-PCR) PMID:34252160
- lrpprc: (Hatching:Long-pec, RNA in situ); (Pharyngula:High-pec, RNA in situ)
- ifit14: (Adult, RT-PCR) PMID:24950240
- g6pc1a.2: (Larval:Day 5, RNA in situ); (Adult, RT-PCR) PMID:32710562; 1 more
- per1b: (Larval:Day 5, RT-PCR) PMID:25544291
- napepld: (Juvenile:Days 45-89, RT-PCR) PMID:38977258
- pglyrp2: (Larval:Day 4, RNA in situ) PMID:28982700; (Adult, RT-PCR) PMID:39888929; 2 more
- faslg: (Adult, RT-PCR) PMID:31562209
- ambra1b: (Adult, RT-PCR) PMID:37106439
- amfra: (Larval:Day 5, RNA in situ) PMID:25064675; (Larval:Day 4, RNA in situ) PMID:25064675; 2 more
- irs2a: (Adult, RT-PCR) PMID:28924380
- tinf2: (Adult, RT-PCR) PMID:28437249
- ucp1: (Juvenile:Days 45-89, RT-PCR) PMID:32325903; (Larval:Day 5, RNA in situ)
- sec31a: (Larval:Day 5, immunohistochemistry) PMID:22609279
- mccc1: (Adult, RT-PCR) PMID:21839851
- ftr42: (Adult, RT-PCR) PMID:30989427
- nme2b.2: (Adult, RT-PCR) PMID:19852809
- tmem243a (transmembrane protein 243, mitochondrial a): (Larval:Day 5, RNA in situ)
- cyp2aa6: (Larval:Day 5, RNA in situ) PMID:16631158; (Adult, RT-PCR) PMID:16631158; 2 more
- selenot1b: (Hatching:Long-pec, RNA in situ); (Pharyngula:High-pec, RNA in situ)
- eef1a1b: (Adult, RT-PCR) PMID:31950975
- slc22a2 (solute carrier family 22 member 2): (Adult, RT-PCR) PMID:27519738
- insrb: (Larval:Day 4, RNA in situ) PMID:26658317; (Adult, RT-PCR) PMID:25759395; 6 more
- cbsa: (Larval:Day 5, RNA in situ); (Pharyngula:High-pec, RNA in situ); 1 more
- rpl12: (Hatching:Long-pec, RNA in situ) PMID:23697888
- gjd2b: (Adult, RT-PCR) PMID:18649188
- dnm3a: (Adult, RT-PCR) PMID:23418470
- irf2bp2a: (Larval:Protruding-mouth, RNA in situ) PMID:35688336; (Hatching:Long-pec, RNA in situ) PMID:35688336
- gja1b: (Adult, RT-PCR) PMID:18649188
- rnu2: (Adult, RNA in situ) PMID:18022366
- rrm2b: (Adult, RT-PCR) PMID:21194559
- il2rga: (Adult, RT-PCR) PMID:26590317
- gstr: (Adult, RT-PCR) PMID:25461745; (Adult, RT-PCR) PMID:20419347; 1 more
- maoa: (Adult, RT-PCR) PMID:16917825; (Larval:Day 5, RNA in situ)
- rpl3: (Larval:Day 5, RNA in situ) PMID:22872088; (Larval:Protruding-mouth, RNA in situ) PMID:22872088; 1 more
- alas1: (Larval:Protruding-mouth, RNA in situ); (Larval:Day 5, RNA in situ)
- tet2: (Adult, RT-PCR) PMID:24396069

Further genes annotated to more specific terms (5):
- cxadr (CXADR cell adhesion molecule)
- klf2a (KLF transcription factor 2a)
- ppp1r12a (protein phosphatase 1, regulatory subunit 12A)
- tnfrsf14 (TNF receptor superfamily member 14)
- wnt2bb (wingless-type MMTV integration site family, member 2Bb)
